GO term: interphase microtubule organizing center
Species: Bos taurus
Database: Gene Ontology annotations
Description: A microtubule organizing center found in interphase cells, which organize a longitudinal array of three to five MT bundles from the nuclear envelope during interphase. Each MT bundle is composed of two to seven MTs arranged in an antiparallel configuration, with the dynamic MT plus ends extending toward the cell tips and stable minus ends near the nucleus.
Identifier: GO:0031021
Synonyms: iMTOC; interphase microtubule organising center; interphase MTOC
Parent terms: is a microtubule organizing center
Aspect: cellular component
Evidence codes: IBA biological aspect of ancestor; IEA electronic annotation; ISS sequence or structural similarity

Genes annotated directly (4):
- BIRC5 (baculoviral IAP repeat containing 5): located in, ISS
- DYNC2I1 (dynein 2 intermediate chain 1): colocalizes with, IEA
- MZT1 (mitotic spindle organizing protein 1): is active in, IBA
- NLRP3 (NLR family pyrin domain containing 3): located in, ISS
